Organism: Homo sapiens
Source: Harmonizome dataset DISEASES Text-mining Gene-Disease Association Evidence Scores
Set type: disease
Association: gene-disease associations from automated text-mining of biomedical literature
Measurement: association by text-mining

Genes (70):
DNASE1L1 BPIFA2 ARSI HSPG2 AGFG2 KIR2DL4 XPO4 MEGF6 TTR CADM1 PCP2 PTPRJ HES2 DCLRE1C ACE2 RHO CA6 NDUFS2 RBP1 CST4 CENPB DHX9 CHRM3 SIX3 SOCS2
PRDX6 TXNL4B NMT1 BMP6 LYZ SP6 HAND1 CCNA2 IRF5 TOP3A LAX1 TF HLA-DMA PCNA SERPINA7 FTH1 FTL JAK3 SH2D1A CRP CLU TGM2 XPA PAX6 KMT2A
LRP5 CYP2B6 LCAT SOCS3 CD68 TLR7 VCAM1 STAT6 APOLD1 CYP2E1 PRRC2A PER1 ERCC2 MUC5B CYP1A1 LDLR TP53 CTSS C3 TNFSF13B

Gene list: conjunctival degeneration
